Organism: Homo sapiens
Source: ChEA3 tissue library, ovary
Content: genes co-expressed with the factor in samples of this tissue

Co-expressed genes (300):
KMT2C, USP34, BLTP1, HIVEP1, HERC1, HELZ, VPS13C, GOLGB1, SYNE2, UBN2, ATM, AKAP9, PATJ, NF1, KMT2A, BICRAL, BIRC6, INO80D, PHC3, KMT2E, VPS13D, RALGAPB, XRN1, GTF2I, RALGAPA1,
VPS13B, TAF1, NSD1, ZBED6, ATF7IP, CLOCK, ALMS1, MACF1, ZNF292, ARAP2, UTRN, BRWD1, CNOT6L, RIF1, ATAD2B, ARFGEF1, SFT2D2, WDFY3, PHIP, RICTOR, NIPBL, CDC42BPA, KIDINS220, CHD6, PLXDC2,
MUC16, MARF1, MYCBP2, THADA, RBM12B, RAPGEF5, MGA, ZBTB20, UBR5, LPP, NR2C2, UBR2, CENPC, DOP1A, AKAP11, LRBA, USF3, SPG11, RP11-301M17.2, BMPR2, ADAR, MAP3K1, DOCK9, CEP350, MYO9A,
ZFP3, GON4L, CRYBG3, SHPRH, PHF3, CREBRF, ZC3H11A, IFT172, PRR14L, FRYL, PIK3CA, SOS1, GDAP2, ARID2, DMXL1, AFF1, TRIP11, ZBTB37, EEA1, DENND4A, HMCN1, SMG1, NKTR, PBRM1, AP000769.1,
ZNF254, SCAF11, AAK1, BRD10, EFCAB14, ABCA1, ZNF33A, USP54, BLTP3A, STAG1, HIVEP2, POU2F1, ZNF493, ASXL2, ZMYM2, RAB3GAP2, ANKAR, SECISBP2L, KLF12, DICER1, SENP7, PHF20L1, KDM4C, SULF1, DENND11,
ZNF107, KCTD12, ATP8A1, ZNF704, PARP14, MAST4, VCPIP1, ZBTB41, RFX3, ITPR2, ATP2B4, CD2AP, ZNF518A, ITSN2, FGD4, ZNF800, HEATR5B, ELK4, ELF2, PLXNC1, REST, GSAP, MYO5C, ATG2B, ZNF727,
NHLRC2, EPC1, PUM2, PTGS1, FPR3, NCOA1, C2CD5, PRRC2C, TNRC6B, ARHGAP32, IRF2BP2, PCMTD1, PRDM2, SMG1P3, FNBP1L, ZNF148, EDEM3, ERCC6, MIA3, CCDC171, DDX17, LAMTOR5P1, MON2, SORBS1, ESR1,
BBX, MTR, KDM3B, ZNF532, KANSL1L, CACHD1, CNTRL, WDR7, DOCK7, ZBTB10, KIAA1217, ATR, CEP295, MYSM1, ERBB4, PEAK1, EPB41, KLHL24, SUCO, INTS3, KIAA0753, MGAT4A, MAGI1, KDM5A, SNX13,
SETX, PIKFYVE, ARID4B, ATOSA, QSER1, ZNF780B, RNF213, TMEM14EP, SPEF2, NEO1, ARHGAP5, INTS6, CDH11, NFIA, RC3H1, AHNAK, DENND1B, F8, CADPS2, DDX60, DNAH7, PCNX2, PLCG2, SOS2, EPC2,
FRY, GXYLT2, SCAI, CEP68, REV3L, TRIM38, ANKRD36, HOOK1, TET2, PCF11, MED13, BAZ2B, RP11-311B14.1, RNF152, RYR2, ZC3H6, IGF1, SMARCA2, NOTCH2, TTC21B, PLCB1, CARF, AGO3, HIPK3, MBD5,
DDX6, ZBTB44, JMJD1C, ZMYM4, LIFR, TRIP12, RNF150, ZKSCAN1, N4BP2, SVEP1, GCC2, CYBB, PBX1, PDE4DIP, COL1A2, ATP5MKP1, NFIB, MDM4, BTBD8, ADGRA3, CHD8, PAPOLG, ZNF644, TRRAP, PRKCI,
ZNF354B, ST6GAL1, RASA2, PPP1R9A, GAS7, DNAJC13, ZNF252P, OR13H1, DOCK11, OTUD4, CEP290, ZNF280D, GTF2IP4, PLA2R1, ZNF808, ZNF623, PDS5B, TFEC, ATRN, LYST, BOD1L1, HIP1, PURB, PTPRC, ZNF417

Transcription factor: ASH1L (ASH1 like histone lysine methyltransferase)
